# regulation of glutamate uptake involved in transmission of nerve impulse

Organism: Danio rerio
Source: Gene Ontology annotations
Aspect: biological process
Evidence codes: IMP mutant phenotype

Any process that modulates the frequency, rate or extent of the directed movement of L-glutamate into a neuron or glial cell.

Genes annotated directly (1):
- slc1a2b (solute carrier family 1 member 2b): acts upstream of or within, IMP PMID:34716961

Further genes annotated to more specific terms (1):
slc17a8

Identifier: GO:0051946
Synonyms: regulation of glutamate reuptake; regulation of glutamate uptake involved in conduction of nerve impulse; regulation of L-glutamate reuptake; regulation of L-glutamate uptake during transmission of nerve impulse
Parent terms: is a regulation of L-glutamate import across plasma membrane; is a regulation of neurotransmitter uptake
Regulates: regulates glutamate reuptake
Child terms with annotated genes: positive regulation of glutamate uptake involved in transmission of nerve impulse (1)
